GO term: detection of mechanical stimulus involved in sensory perception of pain
Species: Rattus norvegicus
Database: Gene Ontology annotations
Description: The series of events involved in the perception of pain in which a mechanical stimulus is received and converted into a molecular signal.
Identifier: GO:0050966
Synonyms: perception of pain, detection of mechanical stimulus; perception of pain, sensory detection of mechanical stimulus; perception of pain, sensory transduction of mechanical stimulus; sensory detection of mechanical stimulus during perception of pain; sensory transduction of mechanical stimulus during perception of pain
Parent terms: is a detection of mechanical stimulus involved in sensory perception; part of sensory perception of pain
Aspect: biological process
Evidence codes: IDA direct assay; IMP mutant phenotype; ISO sequence orthology; ISS sequence or structural similarity

Genes annotated directly (20):
- Scn11a (sodium voltage-gated channel alpha subunit 11): involved in, ISO
- Ntrk1 (neurotrophic receptor tyrosine kinase 1): involved in, IMP PMID:20351485
- Tnf (tumor necrosis factor): involved in, IMP PMID:16675114
- Htr2a (5-hydroxytryptamine receptor 2A): involved in, IMP PMID:20531396
- Pawr (pro-apoptotic WT1 regulator): involved in, IDA PMID:21238854
- Cacnb3 (calcium voltage-gated channel auxiliary subunit beta 3): involved in, IMP PMID:22187436
- Grm8 (glutamate metabotropic receptor 8): involved in, IDA PMID:18533199
- Chrna5 (cholinergic receptor nicotinic alpha 5 subunit): involved in, IMP PMID:15652389
- Il18 (interleukin 18): involved in, IDA PMID:19853379
- Htr7 (5-hydroxytryptamine receptor 7): involved in, IDA PMID:21843960
- Tlr4 (toll-like receptor 4): involved in, IMP PMID:27760212
- Mir15b (microRNA 15b): involved in, IDA PMID:28012171
- Scn1a (sodium voltage-gated channel alpha subunit 1): involved in, ISS; ISO
- Cxcl12 (C-X-C motif chemokine ligand 12): involved in, IMP PMID:27760212
- Kcna1 (potassium voltage-gated channel subfamily A member 1): involved in, ISS; ISO
- Bace1 (beta-secretase 1): involved in, IMP PMID:28012171
- Itga2 (integrin subunit alpha 2): involved in, IMP PMID:18234883
- Mir338 (microRNA 338): involved in, IMP PMID:28108674
- Cxcr4 (C-X-C motif chemokine receptor 4): involved in, IMP PMID:27760212; IMP PMID:28108674
- Tmem120a (transmembrane protein 120A): involved in, ISS; ISO

Genes annotated directly: acts upstream of or within, ISO (5):
Asic3, Fyn, Grin2b, Phf24, Trpa1

Shown not to apply (3):
- Ano1 (anoctamin 1): involved in, ISO
- Grin2a (glutamate ionotropic receptor NMDA type subunit 2A): acts upstream of or within, ISO
- Grin2d (glutamate ionotropic receptor NMDA type subunit 2D): acts upstream of or within, ISO
